mir-449
Homo sapiens, miEAA, miRBase Family precursor

microRNAs (3):
- hsa-mir-449b
- hsa-mir-449c
- hsa-mir-449a
